# proton motive force-driven mitochondrial ATP synthesis

Organism: Gallus gallus
Source: Gene Ontology annotations
Aspect: biological process
Evidence codes: IBA biological aspect of ancestor; IEA electronic annotation

The chemical reactions and pathways resulting in the formation of ATP driven by transport of protons across a mitochondrial membrane to generate an electrochemical gradient (proton-motive force).

Genes annotated directly (5):
- ATP5O (ATP synthase, H+ transporting, mitochondrial F1 complex, O subunit): involved in, IBA; IEA
- MTNAP1 (mitochondrial nucleoid associated protein 1): involved in, IBA
- ATP5L (ATP synthase, H+ transporting, mitochondrial Fo complex subunit G): involved in, IBA
- ATP5B (ATP synthase, H+ transporting, mitochondrial F1 complex, beta polypeptide): involved in, IBA; IEA
- ATP5J2 (ATP synthase, H+ transporting, mitochondrial Fo complex subunit F2): involved in, IBA

Genes annotated directly: involved in, IEA (7):
ATP5C1, ATP5D, ATP5H, ATP5PB, FAM210B, MT-ATP6, STOML2

Identifier: GO:0042776
Parent terms: is a proton motive force-driven ATP synthesis; part of oxidative phosphorylation
